Organism: Homo sapiens
Source: Harmonizome dataset GeneRIF Biological Term Annotations
Set type: biological term
Association: gene-biological term associations from literature-supported statements describing functions of genes
Measurement: association by literature curation

Genes (25):
- MFAP4 (microfibril associated protein 4)
- CRP (C-reactive protein)
- FBN1 (fibrillin 1)
- COL1A2 (collagen type I alpha 2 chain)
- COL4A1 (collagen type IV alpha 1 chain)
- HP (haptoglobin)
- MUC5AC (mucin 5AC, oligomeric mucus/gel-forming)
- WWTR1 (WW domain containing transcription regulator 1)
- SLC4A1 (solute carrier family 4 member 1 (Diego blood group))
- TTN (titin)
- YY1AP1 (YY1 associated protein 1)
- EMD (emerin)
- HSPD1 (heat shock protein family D (Hsp60) member 1)
- ELN (elastin)
- PPARG (peroxisome proliferator activated receptor gamma)
- YAP1 (Yes1 associated transcriptional regulator)
- FGA (fibrinogen alpha chain)
- MUC5B (mucin 5B, oligomeric mucus/gel-forming)
- CYBA (cytochrome b-245 alpha chain)
- GJA1 (gap junction protein alpha 1)
- RETN (resistin)
- GGT1 (gamma-glutamyltransferase 1)
- ANK1 (ankyrin 1)
- IL10 (interleukin 10)
- SNAI1 (snail family transcriptional repressor 1)

Set: elasticity
